Organism: Mus musculus
Source: miEAA, miRWalk Pathways mature

microRNAs (16):
- mmu-miR-149-5p
- mmu-miR-124-3p
- mmu-miR-17-5p
- mmu-miR-9-5p
- mmu-miR-15a-5p
- mmu-miR-30e-5p
- mmu-miR-34b-5p
- mmu-miR-541-5p
- mmu-miR-155-5p
- mmu-miR-340-5p
- mmu-miR-362-5p
- mmu-miR-324-3p
- mmu-miR-223-3p
- mmu-miR-122-5p
- mmu-let-7b-5p
- mmu-miR-142a-3p

microRNA set: mmu04623 Cytosolic DNA sensing pathway
